Organism: Homo sapiens
Source: GenCC gene-disease validity submissions

Genes (1):
- ATXN3 (ataxin 3): supportive (autosomal dominant, Orphanet)

Disease: Machado-Joseph disease type 1
Identifier: MONDO:0017174
